Organism: Homo sapiens
Source: Harmonizome dataset ChEA Transcription Factor Binding Site Profiles
Set type: transcription factor binding site profile
Association: gene-transcription factor binding site profile associations from low-throughput or high-throughput transcription factor functional studies
Measurement: association by data aggregation

Genes (177):
AARSD1, AASS, ABHD13, ACBD6, ACP2, ADGRE5, AKAP12, ALDH4A1, ALK, ARHGEF11, ARNT, ASNSD1, ATF3, ATP5MG, ATP6V1E1, BARD1, BRIP1, C1orf35, CCNQ, CCNT2, CD226, CD48, CDCA8, CHAC1, CHAF1B,
CHD9, CHRM5, CLK1, CMSS1, CNOT4, CREB3L1, CSRP1, CTDSPL2, CYB5D2, CYP1A1, DCC, DDX17, DHRS13, DNAAF4, DOCK2, DORIP1, DUSP6, EMC1, EMC9, EPHX4, ESRP2, EXOC5, FBN3, FBXL18, FBXO4,
FBXO43, FRMD6, FUT8, FXN, FXR2, GAPDHS, GET1, GFOD1, GLYATL1, GLYCTK, GOLPH3, GORAB, GTF2B, H2BC4, H2BC5, H3C14, HBS1L, HEG1, HELZ, HK1, HLA-DQA1, HLA-E, HNRNPC, HPGD, HSPH1,
ILK, INAVA, INTS2, KAT8, KCNT2, KCTD7, KYAT1, LCMT1, LDAH, LINC00652, LRIF1, MC5R, MCM7, MIDEAS, MIPEP, MLPH, NCKAP5, NCOR1, NFATC2IP, NIPSNAP1, NLGN1, NSMCE2, NSUN4, NTM, NUDT4,
OAS3, ONECUT3, PCNA, PDE4B, PEPD, PI4K2B, PICALM, PIGG, PISD, PLAGL1, PLIN2, POLR1B, POU6F2, PRELID2, PSMA6, PTPN3, PTPN4, PTPRN2, RAB11A, RAB11B, RAB2B, RARB, RASSF5, RBMX, RFFL,
RGS13, RGS20, RMP64, RNF168, RNPS1, RPL24, RPL34, RPSA, SAMD13, SASH3, SEPSECS, SHROOM3, SIX3, SLC1A2, SLC25A29, SLC2A2, SLC35F6, SNTB1, SPAG1, SPIDR, STAG2, STEAP4, STXBP5L, TBC1D32, TBX3,
TCF7L1, TDH, TMEFF1, TMEM119, TMEM65, TOR1AIP1, TRDMT1, TRHDE, TUBB2A, TXN2, UBXN7, UNC13C, UNG, VEZT, WDR18, WDR5, YBX3, YPEL2, ZBTB5, ZEB2, ZIC3, ZKSCAN3, ZNF26, ZNF333, ZNF425,
ZNF502, ZNF77

Gene list: IRF1-19129219-H3396 breast cancer cells-human
Study: PMID:19129219
